Organism: Rattus norvegicus
Source: Gene Ontology annotations
Aspect: biological process
Evidence codes: IBA biological aspect of ancestor; IEA electronic annotation; ISO sequence orthology; ISS sequence or structural similarity

Genes annotated directly (5):
- Slc35f3 (solute carrier family 35, member F3): involved in, IBA; ISO
- Slc22a1 (solute carrier family 22 member 1): involved in, ISS; IEA; ISO
- Slco5a1 (solute carrier organic anion transporter family, member 5A1): involved in, IEA; ISO
- Slc19a3 (solute carrier family 19 member 3): involved in, ISO
- Slc19a2 (solute carrier family 19 member 2): acts upstream of or within, ISO | involved in, IBA; IEA; ISO

Further genes annotated to more specific terms (5):
- Slc22a2 (solute carrier family 22 member 2)
- Slc25a19 (solute carrier family 25 member 19)
- Slc25a19l1 (solute carrier family 25 member 19 like 1)
- Slc44a4 (solute carrier family 44, member 4)
- Slc47a1 (solute carrier family 47 member 1)

GO term: thiamine transport
The directed movement of thiamine into, out of or within a cell, or between cells, by means of some agent such as a transporter or pore. Thiamine is vitamin B1, a water soluble vitamin present in fresh vegetables and meats, especially liver.
Identifier: GO:0015888
Synonyms: thiamin transport; vitamin B1 transport
Parent terms: is a vitamin transport; is a nitrogen compound transport; is a sulfur compound transport
Child terms with annotated genes: thiamine transmembrane transport (8)
